# Waldenstrom macroglobulinemia

Organism: Homo sapiens
Source: miEAA, MNDR precursor

microRNAs (27):
- hsa-mir-9-3
- hsa-mir-1287
- hsa-mir-1180
- hsa-mir-1247
- hsa-mir-9-2
- hsa-mir-600
- hsa-mir-494
- hsa-mir-511
- hsa-mir-184
- hsa-mir-542
- hsa-mir-9-1
- hsa-mir-662
- hsa-mir-155
- hsa-mir-635
- hsa-mir-589
- hsa-mir-619
- hsa-mir-641
- hsa-mir-611
- hsa-mir-627
- hsa-mir-545
- hsa-mir-582
- hsa-mir-206
- hsa-mir-935
- hsa-mir-654
- hsa-mir-363
- hsa-mir-1236
- hsa-mir-769
